# Phencyclidine

Organism: Homo sapiens
Source: Enrichr library IDG Drug Targets 2022
Set type: protein targets of a drug or compound
Resource: https://drugcentral.org/

Genes (16):
- BCHE (butyrylcholinesterase)
- CHRM1 (cholinergic receptor muscarinic 1)
- CHRM2 (cholinergic receptor muscarinic 2)
- CHRM3 (cholinergic receptor muscarinic 3)
- CHRM4 (cholinergic receptor muscarinic 4)
- CHRM5 (cholinergic receptor muscarinic 5)
- CHRNA1 (cholinergic receptor nicotinic alpha 1 subunit)
- GRIN1 (glutamate ionotropic receptor NMDA type subunit 1)
- GRIN2A (glutamate ionotropic receptor NMDA type subunit 2A)
- GRIN2B (glutamate ionotropic receptor NMDA type subunit 2B)
- GRIN2C (glutamate ionotropic receptor NMDA type subunit 2C)
- GRIN2D (glutamate ionotropic receptor NMDA type subunit 2D)
- GRIN3A (glutamate ionotropic receptor NMDA type subunit 3A)
- GRIN3B (glutamate ionotropic receptor NMDA type subunit 3B)
- PRCP (prolylcarboxypeptidase)
- SIGMAR1 (sigma receptor chaperone 1)
